Disease: immunodeficiency 34
Species: Xenopus laevis
Database: Alliance of Genome Resources disease annotations
Description: A phagocyte bactericidal dysfunction characterized by impaired respiratory burst in all types of phagocytes and increased susceptibility to infection by poorly virulent mycobacteria that has material basis in hemizygous mutation in the CYBB gene on chromosome Xp21.1-p11.4.
Identifier: DOID:0112000
Synonyms: AMCBX2; Atypical Mycobacterial Infection, Disseminated, X-Linked 2; Atypical Mycobacterial Infection, Familial Disseminated, X-Linked 2; IMD34; X-linked familial atypical mycobacteriosis 2; X-linked immunodeficiency 34, mycobacteriosis
Parent terms: is a X-linked recessive disease; is a phagocyte bactericidal dysfunction; is a Nontuberculous Mycobacterium Infections
Evidence codes: IEA electronic annotation

Associated genes (1):
- cybb.L (cytochrome b-245, beta polypeptide L homeolog): implicated via orthology, IEA based on CYBB (Hsa)
